GO term: oxoglutarate dehydrogenase (succinyl-transferring) activity
Species: Caenorhabditis elegans
Database: Gene Ontology annotations
Description: Catalysis of the reaction: N(6)-[(R)-lipoyl]-L-lysyl-[dihydrolipoyllysine-residue succinyltransferase] + 2-oxoglutarate + H+ = N(6)-[(R)-S(8)-succinyldihydrolipoyl]-L-lysyl-[dihydrolipoyllysine-residue succinyltransferase] + CO2.
Identifier: GO:0004591
Synonyms: oxoglutarate dehydrogenase (lipoamide) activity
Parent terms: is a oxidoreductase activity, acting on the aldehyde or oxo group of donors, disulfide as acceptor
Aspect: molecular function
Evidence codes: IBA biological aspect of ancestor; IEA electronic annotation; ISS sequence or structural similarity

Genes annotated directly (1):
- ogdh-1 (2-oxoglutarate dehydrogenase, mitochondrial;oxoglutarate dehydrogenase (succinyl-transferring)): enables, IEA; ISS; IBA
